Hearing impairment (part 3 of 3)
Homo sapiens, Human Phenotype Ontology gene annotations

A decreased magnitude of the sensory perception of sound.

Identifier: HP:0000365
Synonyms: Deafness; Hearing defect; Hypacusis
Parent terms: is a Hearing abnormality
Child terms with annotated genes: Conductive hearing impairment (411); Sensorineural hearing impairment (1011); Progressive hearing impairment (62); High-frequency hearing impairment (8); Unilateral deafness (4); Aminoglycoside-induced hearing loss (1); Mild hearing impairment (8); Severe hearing impairment (15); Profound hearing impairment (15)
Further genes annotated only to more specific terms: 824

Genes with this phenotype in their diseases, continued:
- IKZF2: ICHAD syndrome (OMIM:621234, 1/1)
- NUS1: congenital disorder of glycosylation, type Iaa (OMIM:617082, 1/1)
- FLNA (filamin A): Otopalatodigital syndrome type 1 (ORPHA:90650, very frequent); Otopalatodigital syndrome type 2 (ORPHA:90652, very frequent); Frontometaphyseal dysplasia (ORPHA:1826, very frequent); 2 more
- ERCC4: Fanconi anemia (ORPHA:84, occasional); Cockayne syndrome type 1 (ORPHA:90321, very frequent); XFE progeroid syndrome (OMIM:610965, 1/1); 3 more
- SGSH: mucopolysaccharidosis type 3A (OMIM:252900, 27/73)
- NEK10: Primary ciliary dyskinesia (ORPHA:244, occasional)
- FLCN: Potocki-Lupski syndrome (OMIM:610883)
- COMT: 22q11.2 deletion syndrome (ORPHA:567, frequent)
- TMIE: autosomal recessive nonsyndromic hearing loss 6 (OMIM:600971, 15/15)
- DKC1: Cataracts, Hearing Impairment, Nephrotic Syndrome, and Enterocolitis 1 (OMIM:301108, 12/13); Dyskeratosis congenita (ORPHA:1775, occasional)
- GNAI3: Auriculocondylar syndrome (ORPHA:137888, occasional); auriculocondylar syndrome 1 (OMIM:602483, 1/4)
- FZD2: Autosomal dominant Robinow syndrome (ORPHA:3107, occasional)
- FGFR2: LADD syndrome 1 (OMIM:149730, 4/4); Saethre-Chotzen syndrome (ORPHA:794, occasional); Pfeiffer syndrome type 3 (ORPHA:93260, occasional); 4 more
- CDC42 (cell division cycle 42): Takenouchi-Kosaki syndrome (ORPHA:487796, occasional)
- USP7 (ubiquitin specific peptidase 7): Hao-Fountain syndrome due to 16p13.2 microdeletion (ORPHA:500055, occasional)
- KIF5A: Autosomal dominant spastic paraplegia type 10 (ORPHA:100991, very rare)
- VPS11: leukodystrophy, hypomyelinating, 12 (OMIM:616683)
- TSC2: tuberous sclerosis 2 (OMIM:613254, 1/1)
- MARK2: autosomal dominant intellectual developmental disorder 76 (OMIM:621285, 1/28)
- AIFM1: X-linked Charcot-Marie-Tooth disease type 4 (ORPHA:101078, frequent); X-linked hereditary sensory and autonomic neuropathy with hearing loss (OMIM:300614, 16/16); Charcot-Marie-Tooth disease X-linked recessive 4 (OMIM:310490)
- SEC31A: neurodevelopmental disorder with spastic quadriplegia, optic atrophy, seizures, and structural brain anomalies (OMIM:618651, 2/2)
- RTEL1: Dyskeratosis congenita (ORPHA:1775, occasional)
- CTSA: Galactosialidosis (ORPHA:351, very frequent); galactosialidosis (OMIM:256540); brain small vessel disease 6 with leukoencephalopathy (OMIM:621394, 1/1)
- MID1: Opitz GBBB syndrome (ORPHA:2745, occasional)
- SLC25A10: mitochondrial DNA depletion syndrome 19 (OMIM:618972, 1/1)
- GZF1: joint laxity, short stature, and myopia (OMIM:617662, 2/5)
- INTU: orofaciodigital syndrome 17 (OMIM:617926, 1/1)
- POLD1: immunodeficiency 120 (OMIM:620836, 2/2)
- NFIX: Marshall-Smith syndrome (OMIM:602535, 13/25)
- BBS2 (Bardet-Biedl syndrome 2): Bardet-Biedl syndrome (ORPHA:110, occasional)
- CNOT2: intellectual developmental disorder with nasal speech, dysmorphic facies, and variable skeletal anomalies (OMIM:618608, 1/4)
- MAP2K1 (mitogen-activated protein kinase kinase 1): Langerhans cell histiocytosis (ORPHA:389, occasional); cardiofaciocutaneous syndrome 1 (OMIM:115150, 3/15); Noonan syndrome 1 (OMIM:163950, 2/17)
- CLXN: Primary ciliary dyskinesia (ORPHA:244, occasional)
- SMAD4: Myhre syndrome (ORPHA:2588, very frequent); Myhre syndrome (OMIM:139210, 17/20)
- DNAAF5 (dynein axonemal assembly factor 5): Primary ciliary dyskinesia (ORPHA:244, occasional)
- PIGG: Wolf-Hirschhorn syndrome (ORPHA:280, frequent)
- MSRB3: autosomal recessive nonsyndromic hearing loss 74 (OMIM:613718)
- MKS1: Bardet-Biedl syndrome (ORPHA:110, occasional)
- TK2 (thymidine kinase 2): Autosomal recessive progressive external ophthalmoplegia (ORPHA:254886, occasional); mitochondrial DNA depletion syndrome, myopathic form (OMIM:609560)
- RECQL4 (RecQ like helicase 4): rapadilino syndrome (OMIM:266280)
- PORCN: Focal dermal hypoplasia (ORPHA:2092, occasional)
- SCARF2: Van den Ende-Gupta syndrome (ORPHA:2460, occasional)
- HNF1B: Mayer-Rokitansky-Küster-Hauser syndrome type 2 (ORPHA:2578, occasional); 17q12 microdeletion syndrome (ORPHA:261265, occasional); HNF1B-related autosomal dominant tubulointerstitial kidney disease (ORPHA:93111, occasional)
- COQ8A: Autosomal recessive ataxia due to ubiquinone deficiency (ORPHA:139485, very rare)
- TMEM67: RHYNS syndrome (ORPHA:140976, frequent)
- PEX16: Infantile Refsum disease (ORPHA:772, frequent)
- SLC29A3: H syndrome (OMIM:602782, 4/4); H syndrome (ORPHA:168569, frequent); Dysosteosclerosis (ORPHA:1782, very frequent)
- WHRN: Usher syndrome type 2D (OMIM:611383, 2/2)
- GJB1: X-linked Charcot-Marie-Tooth disease type 1 (ORPHA:101075, occasional)
- ALOXE3: Congenital ichthyosiform erythroderma (ORPHA:79394, frequent)
- ORC6: Ear-patella-short stature syndrome (ORPHA:2554, occasional)
- COLEC11: 3MC syndrome 2 (OMIM:265050, 6/10); 3MC syndrome (ORPHA:293843, very frequent)
- BPNT2: chondrodysplasia with joint dislocations, gPAPP type (OMIM:614078, 4/7)
- H3-3B: Bryant-Li-Bhoj neurodevelopmental syndrome 2 (OMIM:619721, 2/13)
- SYT2: congenital myasthenic syndrome 7 (OMIM:616040, 2/10)
- TWNK: mitochondrial DNA depletion syndrome 7 (hepatocerebral type) (OMIM:271245, 1/2); Autosomal dominant progressive external ophthalmoplegia (ORPHA:254892, occasional); Infantile-onset spinocerebellar ataxia (ORPHA:1186, very frequent)
- THUMPD1 (THUMP domain 1 NAT10 acetyltransferase adaptor): neurodevelopmental disorder with speech delay and variable ocular anomalies (OMIM:619989, 6/8)
- SLC52A3: Brown-Vialetto-van Laere syndrome 1 (OMIM:211530, 2/9)
- PTPN11: Noonan syndrome 1 (OMIM:163950, 2/17)
- COL4A4 (collagen type IV alpha 4 chain): autosomal recessive Alport syndrome (OMIM:203780); Autosomal recessive Alport syndrome (ORPHA:88919, frequent)
- GLI3: Isolated tibial hemimelia (ORPHA:93322, very rare)
- ARSB: mucopolysaccharidosis type 6 (OMIM:253200, 15/28)
- MORC2: Charcot-Marie-Tooth disease axonal type 2Z (OMIM:616688); developmental delay, impaired growth, dysmorphic facies, and axonal neuropathy (OMIM:619090, 11/19); Autosomal dominant Charcot-Marie-Tooth disease type 2Z (ORPHA:466768, occasional)
- DDX3X: intellectual disability, X-linked 102 (OMIM:300958, 3/38); X-linked intellectual disability-hypotonia-movement disorder syndrome (ORPHA:457260, occasional); Toriello-Carey syndrome (ORPHA:3338, frequent)
- FANCA: Fanconi anemia (ORPHA:84, occasional); Fanconi anemia complementation group A (OMIM:227650)
- GTF2H5: trichothiodystrophy 3, photosensitive (OMIM:616395, 1/3)
- ADAT3: Intellectual disability-strabismus syndrome (ORPHA:363528, occasional)
- LSS (lanosterol synthase): Alopecia-intellectual disability syndrome (ORPHA:2850, very frequent)
- NOTCH2: Hajdu-Cheney syndrome (ORPHA:955, frequent)
- WAC: Facial dysmorphism-developmental delay-behavioral abnormalities syndrome due to WAC point mutation (ORPHA:466950, occasional); Facial dysmorphism-developmental delay-behavioral abnormalities syndrome due to 10p11.21p12.31 microdeletion (ORPHA:284169, occasional); DeSanto-Shinawi syndrome due to WAC point mutation (OMIM:616708)
- EFL1: Shwachman-Diamond syndrome (ORPHA:811, very rare)
- COX7B: Microphthalmia with linear skin defects syndrome (ORPHA:2556, occasional); linear skin defects with multiple congenital anomalies 1 (OMIM:309801, 1/8)
- RSPH3: Primary ciliary dyskinesia (ORPHA:244, occasional)
- CABP4: Leber congenital amaurosis (ORPHA:65, occasional)
- NARS2: combined oxidative phosphorylation defect type 24 (OMIM:616239)
- CFAP298: Primary ciliary dyskinesia (ORPHA:244, occasional)
- MTRR: Methylcobalamin deficiency type cblE (ORPHA:2169, occasional)
- SOX4: Coffin-Siris syndrome (ORPHA:1465, frequent)
- TUBB4B: Leber congenital amaurosis (ORPHA:65, occasional)
- NRAS: Langerhans cell histiocytosis (ORPHA:389, occasional)
- SLC6A14: Cystic fibrosis (ORPHA:586, very rare)
- G6PC3: autosomal recessive severe congenital neutropenia due to G6PC3 deficiency (OMIM:612541)
- UBE2A: X-linked intellectual disability, Nascimento type (ORPHA:163956, occasional)
- NELFA: Wolf-Hirschhorn syndrome (ORPHA:280, frequent)
- TASP1: Suleiman-El-Hattab syndrome (OMIM:618950, 1/4)
- CACNA1I (calcium voltage-gated channel subunit alpha1 I): neurodevelopmental disorder with speech impairment and with or without seizures (OMIM:620114, 2/6)
- AHSG: Alopecia-intellectual disability syndrome (ORPHA:2850, very frequent)
- BRCA1: Fanconi anemia (ORPHA:84, occasional)
- FANCE: Fanconi anemia (ORPHA:84, occasional); Fanconi anemia complementation group E (OMIM:600901)
- MT-ATP8: Kearns-Sayre syndrome (ORPHA:480, frequent)
- FANCF: Fanconi anemia (ORPHA:84, occasional)
- FANCB: Fanconi anemia (ORPHA:84, occasional)
- GMNN: Ear-patella-short stature syndrome (ORPHA:2554, occasional)
- TTC12: Primary ciliary dyskinesia (ORPHA:244, occasional)
- RRM1: Autosomal recessive progressive external ophthalmoplegia (ORPHA:254886, occasional)
- RSPH1: Primary ciliary dyskinesia (ORPHA:244, occasional)
- PIGO: hyperphosphatasia with impaired intellectual development syndrome 2 (OMIM:614749)
- PRPH2: Leber congenital amaurosis (ORPHA:65, occasional)
- MED11: neurodegeneration with developmental delay, early respiratory failure, myoclonic seizures, and brain abnormalities (OMIM:620327, 3/3)
- FANCC: Fanconi anemia (ORPHA:84, occasional); Fanconi anemia complementation group C (OMIM:227645)
- DNAI2: Primary ciliary dyskinesia (ORPHA:244, occasional)
- ZRSR2: orofaciodigital syndrome 21 (OMIM:301132, 1/7)
- SF3B4: Nager syndrome (ORPHA:245, very frequent); Nager acrofacial dysostosis (OMIM:154400, 19/20)
- RBM10: TARP syndrome (ORPHA:2886, occasional)
- TMEM43: auditory neuropathy, autosomal dominant 3 (OMIM:619832)
- HK1: neurodevelopmental disorder with visual defects and brain anomalies (OMIM:618547, 1/7)
- TSHZ3: 19q13.11 microdeletion syndrome (ORPHA:217346, occasional)
- DNAAF4: Primary ciliary dyskinesia (ORPHA:244, occasional)
- CDT1: Ear-patella-short stature syndrome (ORPHA:2554, occasional)
- MN1 (MN1 proto-oncogene, transcriptional regulator): CEBALID syndrome (OMIM:618774, 16/20)
- CHD7: CHARGE syndrome (ORPHA:138, very frequent)
- CTC1: Dyskeratosis congenita (ORPHA:1775, occasional)
- NSUN2: intellectual developmental disorder, autosomal recessive 5 (OMIM:611091, 1/1)
- NR5A1: 46,XX gonadal dysgenesis (ORPHA:243, occasional)
- ECHS1: mitochondrial short-chain Enoyl-Coa hydratase 1 deficiency (OMIM:616277, occasional)
- ABCA12: Congenital ichthyosiform erythroderma (ORPHA:79394, frequent)
- KDM6A: Kabuki syndrome 1 (OMIM:147920, 22/43); Kabuki syndrome 2 (OMIM:300867, 1/3)
- KRAS: cardiofaciocutaneous syndrome 1 (OMIM:115150, 3/15); Oculoectodermal syndrome (ORPHA:3339, frequent)
- RDH12: Leber congenital amaurosis (ORPHA:65, occasional)
- MPV17: mitochondrial DNA depletion syndrome 6 (hepatocerebral type) (OMIM:256810, 1/1)
- NEFL: Charcot-Marie-Tooth disease dominant intermediate G (OMIM:617882, 1/6)
- ACTB: ACTB-associated syndromic thrombocytopenia (OMIM:620475, 1/7)
- COL4A5: X-linked Alport syndrome (ORPHA:88917, frequent)
- DDX11: Warsaw breakage syndrome (OMIM:613398)
- SERPINA1: Cystic fibrosis (ORPHA:586, very rare)
- ACD: Dyskeratosis congenita (ORPHA:1775, occasional)
- ZBTB20: Primrose syndrome (OMIM:259050, 12/14)
- RPGRIP1 (RPGR interacting protein 1): Leber congenital amaurosis (ORPHA:65, occasional)
- PAX2: Renal coloboma syndrome (ORPHA:1475, occasional)
- PTCD3: combined oxidative phosphorylation deficiency 51 (OMIM:619057, 1/1)
- TMEM53: craniotubular dysplasia, Ikegawa type (OMIM:619727, 1/5)
- ZMIZ1: neurodevelopmental disorder with dysmorphic facies and distal skeletal anomalies (OMIM:618659, 4/19)
- RAI1: Potocki-Lupski syndrome (OMIM:610883); 17p11.2 microduplication syndrome (ORPHA:1713, occasional); Smith-Magenis syndrome (OMIM:182290, 52/85)
- ERBB3: visceral neuropathy, familial, 1, autosomal recessive (OMIM:243180, 3/3)
- MAFB (MAF bZIP transcription factor B): Duane retraction syndrome 3 with or without deafness (OMIM:617041, 3/14); Duane retraction syndrome (ORPHA:233, occasional)
- PEX6 (peroxisomal biogenesis factor 6): Infantile Refsum disease (ORPHA:772, frequent); Autosomal recessive spinocerebellar ataxia-blindness-deafness syndrome (ORPHA:95433, frequent); Deafness-enamel hypoplasia-nail defects syndrome (ORPHA:3220, very frequent)
- DNAH11: Primary ciliary dyskinesia (ORPHA:244, occasional)
- SLC10A7: short stature, amelogenesis imperfecta, and skeletal dysplasia with scoliosis (OMIM:618363, 4/4)
- WNT5A: Autosomal dominant Robinow syndrome (ORPHA:3107, occasional)
- PEX12: Infantile Refsum disease (ORPHA:772, frequent)
- LRRC7 (leucine rich repeat containing 7): autosomal dominant intellectual developmental disorder 77 (OMIM:621415, 1/18)
- GSN: AGel amyloidosis (ORPHA:85448, frequent)
- POLG2: Autosomal dominant progressive external ophthalmoplegia (ORPHA:254892, occasional)
- PPP1CB (protein phosphatase 1 catalytic subunit beta): Noonan syndrome-like disorder with loose anagen hair (ORPHA:2701, occasional)
- ST3GAL5: GM3 synthase deficiency (OMIM:609056, occasional)
- LETM1: Wolf-Hirschhorn syndrome (ORPHA:280, frequent)
- ADGRG1: Bilateral perisylvian polymicrogyria (ORPHA:98889, occasional)
- RPS26: Diamond-Blackfan anemia 10 (OMIM:613309, 2/4)
- ATOH1: hearing loss, autosomal dominant 89 (OMIM:620284)
- L2HGDH: L-2-hydroxyglutaric aciduria (OMIM:236792)
- H4C9: Tessadori-Van Haaften neurodevelopmental syndrome 4 (OMIM:619951, 2/3)
- IFRD1: Spinocerebellar ataxia type 18 (ORPHA:98771, frequent)
- PNPT1: spinocerebellar ataxia type 25 (OMIM:608703, 3/4); autosomal recessive nonsyndromic hearing loss 70 (OMIM:614934, 3/3)
- ABCC6: Generalized arterial calcification of infancy (ORPHA:51608, frequent)
- TBX22: Abruzzo-Erickson syndrome (OMIM:302905)
- GUSB: mucopolysaccharidosis type 7 (OMIM:253220)
- AP1S2 (adaptor related protein complex 1 subunit sigma 2): Fried syndrome (ORPHA:85335, occasional)
- IFT27: Bardet-Biedl syndrome (ORPHA:110, occasional); Bardet-Biedl syndrome 19 (OMIM:615996, 3/23)
- JMJD1C: 22q11.2 deletion syndrome (ORPHA:567, frequent)
- ACTG1: Baraitser-winter syndrome 2 (OMIM:614583, 5/6)
- SLC25A4: Autosomal dominant progressive external ophthalmoplegia (ORPHA:254892, occasional)
- RFC4: Morimoto-Ryu-Malicdan neuromuscular syndrome (OMIM:621010, 2/5)
- LRP5: Osteosclerosis-developmental delay-craniosynostosis syndrome (ORPHA:178377, occasional); Familial exudative vitreoretinopathy (ORPHA:891, occasional)
- SOX2: Anophthalmia/microphthalmia-esophageal atresia syndrome (ORPHA:77298, frequent)
- USB1: Dyskeratosis congenita (ORPHA:1775, occasional)
- ITGB6: Alopecia-intellectual disability syndrome (ORPHA:2850, very frequent)
- KMT2D: Kabuki syndrome 1 (OMIM:147920, 22/43)
- PYCR2: PYCR2-related microcephaly-progressive leukoencephalopathy (ORPHA:481152, occasional); leukodystrophy, hypomyelinating, 10 (OMIM:616420)
- TRAF7: cardiac, facial, and digital anomalies with developmental delay (OMIM:618164, 26/49)
- SDHA: Carney-Stratakis syndrome (ORPHA:97286, frequent)
- ORC1: Meier-Gorlin syndrome 1 (OMIM:224690); Ear-patella-short stature syndrome (ORPHA:2554, occasional)
- ABCC8: Isolated permanent neonatal diabetes mellitus (ORPHA:99885, occasional); Transient neonatal diabetes mellitus (ORPHA:99886, occasional)
- VAC14: Yunis-Varon syndrome (ORPHA:3472, occasional)
- PAX3: Waardenburg syndrome type 3 (ORPHA:896, very frequent); Waardenburg syndrome type 1 (ORPHA:894, very frequent)
- SCAPER (S-phase cyclin A associated protein in the ER): Bardet-Biedl syndrome (ORPHA:110, occasional)
- GJB6: Hidrotic ectodermal dysplasia (ORPHA:189, occasional); autosomal recessive nonsyndromic hearing loss 1B (OMIM:612645)
- NOP10: Dyskeratosis congenita (ORPHA:1775, occasional)
- PEX13: Infantile Refsum disease (ORPHA:772, frequent); peroxisome biogenesis disorder 11B (OMIM:614885, 1/1)
- BBS7: Bardet-Biedl syndrome (ORPHA:110, occasional)
- TGM1: Congenital ichthyosiform erythroderma (ORPHA:79394, frequent)
- POLG: Autosomal dominant progressive external ophthalmoplegia (ORPHA:254892, occasional); Autosomal recessive progressive external ophthalmoplegia (ORPHA:254886, occasional); mitochondrial DNA depletion syndrome 4b (OMIM:613662, occasional)
- TNFRSF11B: juvenile Paget disease (OMIM:239000, 1/1); Juvenile Paget disease (ORPHA:2801, frequent)
- BTD: Biotinidase deficiency (ORPHA:79241, occasional)
- CARS2: Combined oxidative phosphorylation defect type 27 (ORPHA:477774, frequent); combined oxidative phosphorylation defect type 27 (OMIM:616672, 2/2)
- CDH11: Teebi hypertelorism syndrome 2 (OMIM:619736, 3/19)
- TBX1: 22q11.2 deletion syndrome (ORPHA:567, frequent); 22q11.2 duplication syndrome (ORPHA:1727, occasional)
- EEFSEC: neurodevelopmental disorder with progressive spasticity and brain abnormalities (OMIM:621102, 1/7)
- EYA1: BOR syndrome (ORPHA:107, very frequent); Branchiootic syndrome (ORPHA:52429, very frequent)
- ANTXR1: GAPO syndrome (ORPHA:2067, occasional)
- ERCC6: Cockayne syndrome type 1 (ORPHA:90321, very frequent); Cockayne syndrome type 2 (ORPHA:90322, occasional)
- NLRP3: Muckle-Wells syndrome (OMIM:191900, 3/3); CINCA syndrome (ORPHA:1451, very frequent); CINCA syndrome (OMIM:607115, 2/6)
- AHDC1: AHDC1-related intellectual disability-obstructive sleep apnea-mild dysmorphism syndrome (ORPHA:412069, occasional); AHDC1-related intellectual disability - obstructive sleep apnea - mild dysmorphism syndrome (OMIM:615829, 3/8)
- PHF6: Borjeson-Forssman-Lehmann syndrome (ORPHA:127, occasional)
- FANCM: Fanconi anemia (ORPHA:84, occasional)
- CLCN7: Albers-Schönberg osteopetrosis (ORPHA:53, occasional); Autosomal recessive malignant osteopetrosis (ORPHA:667, very frequent)
- EDNRA: Cystic fibrosis (ORPHA:586, very rare)
- LZTR1: Full schwannomatosis (ORPHA:93921, occasional)
- SDCCAG8: Bardet-Biedl syndrome (ORPHA:110, occasional); Bardet-Biedl syndrome 16 (OMIM:615993)
- LRP4: Cenani-Lenz syndrome (ORPHA:3258, occasional); sclerosteosis 2 (OMIM:614305, 1/2)
- NUP133: Galloway-Mowat syndrome 8 (OMIM:618349, 2/4)
- MGP: Keutel syndrome (OMIM:245150, 12/17); Keutel syndrome (ORPHA:85202, frequent)
- TERT: Dyskeratosis congenita (ORPHA:1775, occasional)
- MED16: Guillouet-Gordon syndrome (OMIM:621220, 3/12)
- PIGV: hyperphosphatasia with impaired intellectual development syndrome 1 (OMIM:239300)
- RNU5B-1: neurodevelopmental disorder with seizures and joint laxity (OMIM:621302, 2/10)
- DNAAF6: Primary ciliary dyskinesia (ORPHA:244, occasional)
- TCIRG1: autosomal recessive osteopetrosis 1 (OMIM:259700); Autosomal recessive malignant osteopetrosis (ORPHA:667, very frequent); Dysosteosclerosis (ORPHA:1782, very frequent)
- UFD1: 22q11.2 deletion syndrome (ORPHA:567, frequent)
- CDH23: Usher syndrome type 1D (OMIM:601067)
- MADD: deeah syndrome (OMIM:619004, 4/14)
- PIGL: CHIME syndrome (ORPHA:3474, very frequent)
- CHST3: spondyloepiphyseal dysplasia with congenital joint dislocations (OMIM:143095)
- MAD2L2: Fanconi anemia (ORPHA:84, occasional)
- DVL1: autosomal dominant Robinow syndrome 2 (OMIM:616331, 6/12); Autosomal dominant Robinow syndrome (ORPHA:3107, occasional)
- NPHP1: Bardet-Biedl syndrome (ORPHA:110, occasional)
- ZNF469: brittle cornea syndrome 1 (OMIM:229200); Brittle cornea syndrome (ORPHA:90354, frequent)
- MAPKAPK5 (MAPK activated protein kinase 5): neurocardiofaciodigital syndrome (OMIM:619869, 2/3)
- PI4KB: hearing loss, autosomal dominant 87 (OMIM:620281, 7/7)
- CCDC134: osteogenesis imperfecta, type XXII (OMIM:619795, 1/3)
- SLC11A1: Cystic fibrosis (ORPHA:586, very rare)
- DRC2: Primary ciliary dyskinesia (ORPHA:244, occasional)
- SALL4: IVIC syndrome (OMIM:147750, 22/24); IVIC syndrome (ORPHA:2307, very frequent); Duane retraction syndrome (ORPHA:233, occasional)
- SCP2: sterol carrier protein 2 deficiency (OMIM:613724, 1/1)
- DRC1: Primary ciliary dyskinesia (ORPHA:244, occasional)
- SPATA7: Leber congenital amaurosis (ORPHA:65, occasional)
- CDC6: Ear-patella-short stature syndrome (ORPHA:2554, occasional)
- PSMB1: neurodevelopmental disorder with microcephaly, hypotonia, and absent language (OMIM:620038, 2/2)
- MT-TL1: Kearns-Sayre syndrome (ORPHA:480, frequent)
- DHCR7: Smith-Lemli-Opitz syndrome (OMIM:270400)
- DNAH7: Primary ciliary dyskinesia (ORPHA:244, occasional)
- CAPRIN1: neurodevelopmental disorder with language impairment, autism, and attention deficit-hyperactivity disorder (OMIM:620782, 3/12)
- MIF: Cystic fibrosis (ORPHA:586, very rare)
- IFNG: tuberous sclerosis 2 (OMIM:613254, 1/1)
- GMPPA: alacrima, achalasia, and impaired intellectual development syndrome (OMIM:615510, 4/12)
- HUWE1: intellectual developmental disorder, X-linked, syndromic, Turner type (OMIM:309590, 4/18)
- NIPAL4: Congenital ichthyosiform erythroderma (ORPHA:79394, frequent)
- SH3TC2: Charcot-Marie-Tooth disease type 4C (OMIM:601596, 2/18)
- KCNH1: Zimmermann-Laband syndrome 1 (OMIM:135500, occasional)
- MSH4: 46,XX gonadal dysgenesis (ORPHA:243, occasional)
- MRPS22: 46,XX gonadal dysgenesis (ORPHA:243, occasional)
- PSMC3: deafness, cataract, impaired intellectual development, and polyneuropathy (OMIM:619354, 3/3)
- RNF135: Overgrowth-macrocephaly-facial dysmorphism syndrome (ORPHA:137634, occasional)
- DNAH9: Primary ciliary dyskinesia (ORPHA:244, occasional)
- DNAI1: Primary ciliary dyskinesia (ORPHA:244, occasional)
- KCNQ4: autosomal dominant nonsyndromic hearing loss 2A (OMIM:600101)
- BUB3: Mosaic variegated aneuploidy syndrome (ORPHA:1052, occasional)
- DAW1: Primary ciliary dyskinesia (ORPHA:244, occasional)
- MAP3K7: Frontometaphyseal dysplasia (ORPHA:1826, very frequent)
- LRRC56: Primary ciliary dyskinesia (ORPHA:244, occasional)
- ITPR3: immunodeficiency 133 (OMIM:621254, 2/4)
- WRAP53: Dyskeratosis congenita (ORPHA:1775, occasional)

Genes in whose patients this phenotype was looked for and not seen (31):
- BAG3 : Charcot-Marie-Tooth disease axonal type 2JJ (OMIM:621095, 0/1)
- BMP1 (bone morphogenetic protein 1): osteogenesis imperfecta type 13 (OMIM:614856, 0/2)
- CACHD1 (cache domain containing 1): Davis-Wells syndrome (OMIM:621566, 0/4)
- CNTNAP2 (contactin associated protein 2): cortical dysplasia-focal epilepsy syndrome (OMIM:610042, 0/12)
- CREB3L1 : osteogenesis imperfecta type 16 (OMIM:616229, 0/1)
- DCDC2 : isolated neonatal sclerosing cholangitis (OMIM:617394, 0/4)
- ELFN1 (extracellular leucine rich repeat and fibronectin type III domain containing 1): Dursun-Ozgul neurodevelopmental syndrome (OMIM:621344, 0/6)
- FGF10 : lacrimoauriculodentodigital syndrome 3 (OMIM:620193, 0/3)
- FKBP10 (FKBP prolyl isomerase 10): osteogenesis imperfecta type 11 (OMIM:610968, 0/19)
- GJB2 : keratoderma hereditarium mutilans (OMIM:124500, 0/45)
- GTPBP2 (GTP binding protein 2): Jaberi-Elahi syndrome (OMIM:617988, 0/3)
- GUK1 (guanylate kinase 1): mitochondrial DNA depletion syndrome-21 (OMIM:621071, 0/4)
- MBTPS2 : osteogenesis imperfecta, type 19 (OMIM:301014, 0/8)
- MDGA2 (MAM domain containing glycosylphosphatidylinositol anchor 2): developmental and epileptic encephalopathy 122 (OMIM:621608, 0/1)
- MIR140 (microRNA 140): spondyloepiphyseal dysplasia, nishimura type (OMIM:618618, 0/3)
- NLRP3 : familial cold autoinflammatory syndrome 1 (OMIM:120100, 0/1)
- PNPLA2 : neutral lipid storage myopathy (OMIM:610717, 0/3)
- RPL17 : Diamond-Blackfan anemia 22 (OMIM:621262, 0/8)
- SCO2 : myopia 6 (OMIM:608908, 0/6)
- SERPINF1 (serpin family F member 1): osteogenesis imperfecta type 6 (OMIM:613982, 0/4)
- SETD2 : autosomal dominant intellectual developmental disorder 70 (OMIM:620157, 0/3)
- SLC4A10 (solute carrier family 4 member 10): neurodevelopmental disorder with hypotonia and characteristic brain abnormalities (OMIM:620746, 0/10)
- SMPX : myopathy, distal, 7, adult-onset, X-linked (OMIM:301075, 0/10)
- SOS1 : fibromatosis, gingival, 1 (OMIM:135300, 0/38)
- SP7 : osteogenesis imperfecta type 12 (OMIM:613849, 0/1)
- SREBF1 (sterol regulatory element binding transcription factor 1): hereditary mucoepithelial dysplasia (OMIM:158310, 0/7)
- SYNE1 (spectrin repeat containing nuclear envelope protein 1): autosomal recessive ataxia, Beauce type (OMIM:610743, 0/53)
- TMEM38B : osteogenesis imperfecta type 14 (OMIM:615066, 0/2)
- TOP2B (DNA topoisomerase II beta): B-cell immunodeficiency, distal limb anomalies, and urogenital malformations (OMIM:609296, 0/1)
- UBAP2L (ubiquitin associated protein 2 like): neurodevelopmental disorder with impaired language, behavioral abnormalities, and dysmorphic facies (OMIM:620494, 0/16)
- ZNF407 (zinc finger protein 407): short stature, impaired intellectual development, microcephaly, hypotonia, and ocular anomalies (OMIM:619557, 0/2)
